Transcription factor: TERF2 (telomeric repeat binding factor 2)
Species: Homo sapiens
Database: ChEA3 tissue library, osteoblast
Content: genes co-expressed with the factor in samples of this tissue

Co-expressed genes (300):
PAF1, DEDD, RBM38, PPM1G, DYNLRB1, PELP1, C19orf47, OAZ2, CSNK2B, ASGR1, TRIM26, RPL28, TIPE1, REEP2, RPL8, DNAJC7, YBX1, CCDC157, POLR3G, NHLH2, INAVA, KIF5A, PSMC5, PPP1R16B, ORC6,
SART1, SAMD10, FBL, PRR13, C1orf35, CARD11, GAST, RPSA, BANF1, MYH16, C12orf43, CD34, POLR2D, SLC12A5, TXN2, SH3BP1, LAS1L, MFSD2B, PSMB2, UBE2S, DHFR, GPR55, ATP5F1D, PRELID1, LLGL2,
IK, GGA2, GNL1, POLR2E, FA2H, UBOX5, RNF157, CHAF1A, RPS3, PRR19, PAAF1, ZNF90, SLC50A1, CDC20, CTNNBL1, AQP6, MIF, GNG4, FN3KRP, C19orf48P, CHGB, FAAP24, TSR1, DBF4B, CENPL,
SEMA6B, ABCF1, DRAXIN, SPC24, AURKA, MAP3K15, CCHCR1, SPATS2, RTBDN, H1-0, NOP9, H2AX, TLCD3B, PNPT1, NPM1, CACNA1S, HMCES, HNRNPA1, TK1, MFN2, RUNDC3A, SLC25A10, DNAJC22, ALKBH1, LAMC3,
ATP5MC2, NUDC, MAST1, SPTB, CLSPN, CHMP4B, CENPI, ARRB2, SLC37A2, BIRC5, OLA1, SUGP1, CHAF1B, COPS6, PADI4, BABAM1, NASP, HNRNPM, NDRG2, NABP2, GINS4, PARL, HPRT1, PLEKHN1, KXD1,
RTL8A, DPM2, OTUB1, TRAPPC1, DHODH, MFAP1, GPS2, CDT1, EIF3H, DDX27, PHF19, CDK11B, RND2, UBE2V1, MS4A8, PIN1, MFSD6L, NOTCH4, KNSTRN, FAHD2B, PRR3, LSM4, PRPF31, UBALD2, HNRNPA3,
AK7, KIF18A, STEEP1, PRDX2, ZNF768, TYMS, ZYG11A, FEN1, ETV4, IL11, SUPT4H1, MAFF, CEACAM1, SBK1, DCTN3, CDCA5, HIRIP3, COX5A, PDE6G, FREM2, MGME1, TUBG1, PEX14, DPF1, MMACHC,
GLO1, PTMS, SHF, ZIM3, RPL27A, CASC3, IDH3G, CLPP, RPL35, CHST4, LGALS9C, TAF15, PRR11, SLC52A1, RPL7A, RANBP1, RPL14, CST1, ATP5MF, NDC80, FXYD2, BTF3, HNRNPC, CEP76, C1QBP,
RPL13, CENPV, COPE, PSMB6, RPUSD3, RFC2, RPL36, CCNB2, RPLP1, ASF1B, VRK1, MRPL10, ARPC5L, UBL7, TIMM50, CCT7, TMEM11, RTF2, PHB1, CDK2AP2, ZNF114, SNU13, FDXR, CENPK, TMSB10,
L2HGDH, PERM1, LYAR, EIF3G, ANAPC15, MYO1A, CD320, KCNK5, EEF1G, HDAC3, CAPN11, PSMC3, MRPL2, ETFB, UCP2, HMCN2, TIMCC, TRIM43, SNRPB, HAUS8, HAP1, PTAFR, DPYSL5, DTYMK, MAG,
STAP2, ARHGAP11B, DPF3, ALYREF, HHLA2, MUC2, BUD23, MRPS34, CCNB1, CEP131, PSTPIP2, ESCO2, TSR2, CIB2, TEDC2, STAU1, DCTPP1, NUBP2, CUEDC2, METTL2B, PRRG4, RPS6, ZNF620, USP10, NAA10,
RPS16, ERH, FSD1, TONSL, RPA2, NANS, CHEK2, AURKB, HMMR, PAFAH1B3, MRPL43, ABCD1P2, RAE1, LCE1B, CADM4, TOX4, OR7E94P, KCTD17, PAICS, STAR, PA2G4, FLT3, POU5F1, RPLP0, SNRPD3
